Organism: Xenopus laevis
Source: Gene Ontology annotations
Aspect: biological process
Evidence codes: IMP mutant phenotype; ISS sequence or structural similarity

Genes annotated directly (4):
- foxe3.L (forkhead box E3 L homeolog): acts upstream of or within, IMP PMID:10529427
- hes4.L (hes family bHLH transcription factor 4 L homeolog): acts upstream of or within, IMP PMID:19253409
- hes4.S (hes family bHLH transcription factor 4 S homeolog): acts upstream of or within, IMP PMID:19253409
- unc45b.S (unc-45 myosin chaperone B S homeolog): acts upstream of or within, ISS

Further genes annotated to more specific terms (3):
- prox1.L (prospero homeobox 1 L homeolog)
- smarca5.S (SNF2 related chromatin remodeling ATPase 5 S homeolog)
- tdrd7.L (tudor domain containing 7 L homeolog)

GO term: lens development in camera-type eye
The process whose specific outcome is the progression of the lens over time, from its formation to the mature structure. The lens is a transparent structure in the eye through which light is focused onto the retina. An example of this process is found in Mus musculus.
Identifier: GO:0002088
Synonyms: lens development; lens development in camera-style eye
Parent terms: is a animal gross anatomical part developmental process; part of camera-type eye development
Child terms with annotated genes: lens morphogenesis in camera-type eye (2); lens fiber cell differentiation (3)
